phosphatidylethanolamine N-methyltransferase activity
Homo sapiens, Gene Ontology annotations

Catalysis of the reaction: S-adenosyl-L-methionine + phosphatidylethanolamine = S-adenosyl-L-homocysteine + H+ + phosphatidyl-N-methylethanolamine.

Identifier: GO:0004608
Parent terms: is a N-methyltransferase activity; is a S-adenosylmethionine-dependent methyltransferase activity
Aspect: molecular function
Evidence codes: IEA electronic annotation; TAS traceable author statement

Genes annotated directly (1):
- PEMT (phosphatidylethanolamine N-methyltransferase): enables, TAS PMID:9989271; TAS; IEA
